GRAMD2B
Homo sapiens, miEAA, miRTarBase mature

microRNAs (28):
- hsa-miR-1468-3p
- hsa-miR-548e-5p
- hsa-miR-15b-5p
- hsa-miR-548p
- hsa-miR-670-3p
- hsa-miR-545-3p
- hsa-miR-15a-5p
- hsa-miR-10a-3p
- hsa-miR-548aj-5p
- hsa-miR-548g-5p
- hsa-miR-548x-5p
- hsa-miR-92a-3p
- hsa-miR-8063
- hsa-miR-3200-3p
- hsa-miR-16-5p
- hsa-miR-32-5p
- hsa-miR-6838-5p
- hsa-miR-424-5p
- hsa-miR-33a-3p
- hsa-miR-195-5p
- hsa-miR-548f-5p
- hsa-miR-92b-3p
- hsa-miR-124-3p
- hsa-miR-3145-3p
- hsa-miR-497-5p
- hsa-miR-409-3p
- hsa-miR-4742-5p
- hsa-miR-141-5p
